GO term: NLS-dependent protein nuclear import complex
Species: Saccharomyces cerevisiae S288C
Database: Gene Ontology annotations
Description: A dimer consisting of an alpha and a beta-subunit that imports proteins with an NLS into the nucleus through a nuclear pore.
Identifier: GO:0042564
Parent terms: is a nucleocytoplasmic transport complex
Aspect: cellular component
Evidence codes: IBA biological aspect of ancestor; IDA direct assay; IMP mutant phenotype; IPI physical interaction

Genes annotated directly (4):
- NUP2 (nucleoporin NUP2): part of, IMP PMID:12065587
- PCT1 (choline-phosphate cytidylyltransferase): part of, IDA PMID:19141610
- SRP1 (karyopherin alpha): part of, IMP PMID:12065587; IDA PMID:19141610; IPI PMID:7622450; IBA
- KAP95 (karyopherin beta): part of, IMP PMID:12065587; IDA PMID:19141610; IPI PMID:7622450
